Set: Gamma heavy chain disease
Species: Homo sapiens
Database: Enrichr library Rare Diseases AutoRIF ARCHS4 Predictions
Set type: genes associated with a disease
Resource: https://amp.pharm.mssm.edu/geneshot/

Genes (200):
TRAF1, FMNL1, KHNYN, AP5B1, DOCK2, SH3BP1, ARHGAP45, VASP, ANXA6, TMEM127, PLEKHO2, THEMIS2, ELF4, EHD1, MBD2, TNIP1, ARHGEF18, LSP1, NUCB1, CD37, PPP1R12C, NADK, FGR, CYTH4, RAB35,
ALOX5, CSK, PLEKHM2, NCF2, RPS6KA1, IL4R, TBC1D2B, TNFRSF14, STK40, ARAP1, PTK2B, PPP1R18, PARP10, GAK, OSCAR, IKZF1, PACS1, ARHGEF1, NFKB2, RELB, CTDSP1, PSAP, ARRB2, OGFR, WDTC1,
TMC6, PTPN6, SMAP2, GBP2, HLA-B, USF2, AKNA, NOD2, GRK6, PSD4, MYO1G, APBB1IP, UNC93B1, TFEB, OGDH, PPTC7, LITAF, MOB3A, ANAPC2, DNM2, HCLS1, NBEAL2, MAN2B1, STXBP2, MYO9B,
WDR81, ELL, PARVG, HLA-A, SQOR, NCF1, FCGRT, KLF13, CTSH, LILRB2, IL10RA, TGFB1, MKNK2, PIK3CD, NCF1C, FBRS, HLA-DRB1, CYBA, TPCN1, FURIN, SASH3, GPSM3, DENND4B, SPI1, PIK3AP1,
GRN, SUN2, PLEKHO1, NFKB1, TRIM25, RAPGEF1, EMILIN2, RIN3, ACSL1, NLRC5, MAP3K3, WIPF1, GRK2, ARHGAP27, CD53, FERMT3, TICAM1, CD4, ANXA11, TEP1, NINJ1, HLA-E, STX11, CCR1, MLLT6,
CH507-9B2.1, TNFRSF1B, MGAT1, PLCB2, LRCH4, PILRA, DENND1C, ARHGAP4, MAPKAPK2, SEPTIN9, GNAI2, CYTH1, PIK3R5, RFTN1, ADPRH, ITGAX, TAP1, PPP6R1, EML3, EFHD2, ISY1-RAB43, TRAPPC10, ADCY7, HCK, ZNF710,
ARHGAP31, TYMP, NFKBIE, CORO1A, EHBP1L1, CHMP4B, TLN1, MPEG1, PPM1M, CMTR1, PNPLA6, TCIRG1, CTSS, LAPTM5, CCDC69, RHOG, ARHGEF2, DOK3, LYN, TOM1, NRROS, LGALS9, GMIP, CRTC2, FAM53B,
KCNQ1, ADAM8, PRKCD, IRF5, RASAL3, FMNL3, RXRA, RUNX3, LILRB1, TYK2, STAT6, ARHGAP30, MOB3C, LCP1, ERAP1, PPP1R9B, NCKAP1L, SIPA1, WAS, CTSZ, SBNO2, BCL3, SLC15A3, RASSF5, CD48
